Set: Hemicrania Migraine
Species: Homo sapiens
Database: Enrichr library GeDiPNet 2023
Set type: genes associated with a disease
Resource: http://gedipnet.bicnirrh.res.in/

Genes (9):
- SUGCT (succinyl-CoA:glutarate-CoA transferase)
- TRPM8 (transient receptor potential cation channel subfamily M member 8)
- ESR1 (estrogen receptor 1)
- TGFBR2 (transforming growth factor beta receptor 2)
- FHL5 (four and a half LIM domains 5)
- PRDM16 (PR/SET domain 16)
- HTR2A (5-hydroxytryptamine receptor 2A)
- LRP1 (LDL receptor related protein 1)
- CALCA (calcitonin related polypeptide alpha)
